microRNA set: urokinase plasminogen activator receptor activity (GO:0030377)
Species: Homo sapiens
Database: miEAA, GO Annotations indirect mature

microRNAs (6):
hsa-miR-146a-5p hsa-miR-155-5p hsa-miR-16-5p hsa-miR-204-5p hsa-miR-335-5p hsa-miR-622
